Compound: HU-210
Species: Homo sapiens
Database: DGIdb

Targets (6):
- GPR55 (G protein-coupled receptor 55): agonist; GuideToPharmacology
- GLRA1 (glycine receptor alpha 1): modulator; DTC, GuideToPharmacology
- GLRA3 (glycine receptor alpha 3): inhibitor; GuideToPharmacology
- CNR1 (cannabinoid receptor 1): agonist; GuideToPharmacology
- CNR2 (cannabinoid receptor 2): agonist; GuideToPharmacology
- GLRA2 (glycine receptor alpha 2): inhibitor; DTC, GuideToPharmacology
